glucose intolerance
Caenorhabditis elegans, Alliance of Genome Resources disease annotations

A pathological state in which BLOOD GLUCOSE level is less than approximately 140 mg/100 ml of PLASMA at fasting, and above approximately 200 mg/100 ml plasma at 30-, 60-, or 90-minute during a GLUCOSE TOLERANCE TEST. This condition is seen frequently in DIABETES MELLITUS, but also occurs with other diseases and MALNUTRITION.

Identifier: DOID:10603
Synonyms: glucose intolerances; glucose malabsorption; impaired glucose tolerance; impaired glucose tolerances; malabsorption of glucose
Parent terms: is a hyperglycemia
Evidence codes: IEA electronic annotation

Associated genes (14):
- coq-2 (4-hydroxybenzoate polyprenyltransferase, mitochondrial): marker via orthology, IEA based on Coq2 (Rno)
- cnd-1 (Neurogenic differentiation factor 1): implicated via orthology, IEA based on NEUROD1 (Hsa)
- acs-22 (Very long-chain fatty acid transport protein;long-chain-fatty-acid--CoA ligase): marker via orthology, IEA based on Slc27a1 (Rno)
- poml-4 (Arylesterase): implicated via orthology, IEA based on PON1 (Hsa)
- ngn-1 (Helix-loop-helix protein ngn-1): implicated via orthology, IEA based on NEUROG3 (Hsa)
- paqr-2 (Adiponectin receptor protein): marker via orthology, IEA based on Adipor2 (Rno)
- poml-2 (Arylesterase): implicated via orthology, IEA based on PON1 (Hsa)
- vab-3 (Paired box protein 6 homolog): implicated via orthology, IEA based on PAX6 (Hsa)
- hsp-60 (Chaperonin homolog Hsp-60, mitochondrial;Heat shock protein 60): implicated via orthology, IEA based on HSPD1 (Hsa)
- prdx-3 (putative peroxiredoxin prdx-3): marker via orthology, IEA based on Prdx3 (Rno)
- mec-6 (Mechanosensory abnormality protein 6): implicated via orthology, IEA based on PON1 (Hsa)
- paqr-1 (Adiponectin receptor protein 1;Progestin and adipoQ receptor-like protein 1): marker via orthology, IEA based on Adipor2 (Rno)
- poml-3 (SMP-30/Gluconolactonase/LRE-like region domain-containing protein): implicated via orthology, IEA based on PON1 (Hsa)
- acs-20 (long-chain-fatty-acid--CoA ligase): marker via orthology, IEA based on Slc27a1 (Rno)
